Organism: Homo sapiens
Source: ChEA3 tissue library, prostate
Content: genes co-expressed with the factor in samples of this tissue

Co-expressed genes (300):
TRAJ45, TRAJ30, RP11-123C21.1, MRPS21P7, RP11-411G7.2, REREP1Y, RP11-177N22.2, CYCSP40, UBA52P8, RP11-972L6.2, TVP23CP2, ZMYND19P1, MTCO2P15, TRAJ32, EIF4BP5, RPL7AP3, PRDX2P1, SERPINE4P, RP11-417P24.1, TRAV26-1, CDH20, RP11-2A1.1, MTND2P17, TRAJ40, TRAJ21,
NDUFB8P2, RP11-20I6.1, RP11-227G15.6, DPRXP4, RP11-123C5.5, HNRNPA3P5, RP11-1094M14.8, RP11-3K24.3, CTD-2547E10.5, HNRNPA3P11, RP11-434C1.5, CIAPIN1P, RP11-927P21.12, DDI1, NME1P1, KRT17P8, RP11-798G7.4, RPS3P7, TRAJ13, TRAJ27, PRR13P3, RP11-49G2.4, RP11-647O20.1, CLECL1, TRAV8-2,
GRAPL, RP11-330L19.2, RPL35AP32, CTD-3193K9.1, RP11-269G24.7, RP5-1163L11.2, RP11-49K24.5, RP11-493E3.1, RP11-573M3.3, RP11-216P6.2, PLET1, RP11-71C5.2, ADGRG5, RP11-399E6.2, AC087163.2, MTCO3P24, TRAV23DV6, COX6B1P2, RP11-99E15.3, MED28P6, AL355480.1, RP11-17E4.1, CTC-421K24.1, CTD-2323K18.3, SH3GL1P2,
RP11-75L1.2, RP11-356I18.1, MTND3P1, CTA-331F8.1, RP11-158I9.1, PTGDR, ARF1P2, RP13-638C3.6, TRAV21, RP11-271K11.6, HNRNPA1P45, MYH6, RP5-867C24.1, ESRRB, RP11-82O19.2, MTCO3P15, HMGB3P4, DPRXP3, RP11-242D8.3, TRAJ18, RP11-290D2.5, PRH2, TBC1D3P5, TRAV12-2, TRAJ37,
TRAJ35, RP11-753B7.2, RP11-129G17.2, TAS2R63P, GS1-531I17.2, SAMD11P1, AC002400.1, RP11-456J20.2, SMARCE1P1, CLEC18B, MTND6P33, NDUFB4P3, AC005730.2, RP5-879K22.1, KNOP1P2, RPL39P28, RP11-242D8.2, OR10D1P, TRDV1, RP11-775A1.2, RP11-271K11.5, RP11-263C16.2, AC002553.4, TRAV32, RP11-452D12.1,
TRAJ51, RP11-708L7.7, TRAJ16, TRIM51DP, GLUD1P5, HTR1DP1, RP11-463M16.5, HNRNPA1P29, RARRES2P4, PTTG1P1, TRAJ53, TRAJ38, COX5BP8, SEBOX, FABP5P4, MARK3P1, LOC100421166, MEOX1, RP11-212D3.2, RP11-613C6.4, RP11-192M23.1, RP11-1053O12.1, SEPTIN4, CMA1, PTPN2P1,
RP11-545M17.2, PRR20FP, RP11-677M14.6, RP11-87N3.6, RP11-686D22.10, ZNF415P1, CCL3, RP11-109N23.1, RP11-93O14.1, RP11-19G24.2, CLEC10A, RP11-210K20.6, TCAP, CCL4L2, SCGB1C1, CLEC9A, RP11-995C19.2, RP11-428G5.4, RP11-1042B17.2, ATP5PBP5, ENPP7P5, CCR7, NRAP, RP11-345J4.6, IL9RP2,
RP11-616K22.1, TPRKBP2, TBX21, CCL4, RP11-277J24.1, RP11-686D22.2, RP11-266L9.3, RP11-295B17.6, TRAJ17, AF146191.1, FBXL9P, RPL32P26, SLC5A11, RP11-465I4.3, CD300LB, RP11-417N10.3, TRAV38-2DV8, RP11-176H8.3, RP11-73E17.3, CACNG1, FKBP1AP2, C10orf71, OSBPL9P4, RP11-438F14.10, RPL13AP20,
SRMP2, RP11-807H22.6, IGHV3-79, RP11-627K11.3, RP11-19G24.1, AGRP, SLC35G6, FAM204CP, ASB9P1, RBM17P4, ANKRD54P1, TRAV14DV4, FAM166AP4, RP11-329J18.4, AC006449.1, AC006449.2, RP11-578F21.3, RP11-807E13.3, MTND2P26, C17orf78, RP11-556O9.3, RP11-147L13.7, CTB-75G16.1, RCC2P6, RP11-565H13.3,
EEF1A1P3, TSHR, RP4-816N1.8, RP11-3K24.2, MTND4LP18, BNIP3P6, RP11-408I18.9, DYNLL1P4, F7, NPM1P30, RPS15AP7, RP11-809H16.3, FOXO3B, TRAJ19, RP11-831F12.3, ARRDC5, RP5-1073F15.1, LRRC74A, RP11-8H2.1, RP11-561C5.7, RP11-927P21.8, GAPDHP61, CTD-2017C7.3, RP11-527L4.9, SUB1P4,
RP11-325E5.4, KRR1P1, OR2AG1, RP11-43D4.2, RPL21P5, ALX4, RP11-49K24.9, CD300C, AP000925.2, RP11-5N19.3, SLC25A3P2, SNRPCP5, RP11-288K12.1, RP11-114M5.1, AGGF1P2, SALL4P7, ELOA2, RP11-110I1.5, TRAJ5, RP11-57A19.6, TPT1P12, CLEC18C, CACNA2D4, S100A11P2, RP11-927P21.6,
IGBP1P1, RP11-793H13.12, RP11-295D4.7, SMTNL1, RP11-478C6.4, RP4-631H13.5, RPL17P40, KCTD4, SUMO2P12, RP11-640N20.6, RPS20P31, RP11-299A16.1, RP11-158M2.6, RNF113B, RPL18P10, TRAJ11, PDIA3P2, RP11-526I8.2, SNRPGP18, RP11-667M19.9, TRAJ44, SDR42E2, DDX18P5, RP11-266L9.6, HSBP1P1

Transcription factor: MYF6 (myogenic factor 6)
